# endonucleolytic cleavage to generate mature 5'-end of SSU-rRNA from (SSU-rRNA, 5.8S rRNA, LSU-rRNA)

Organism: Saccharomyces cerevisiae S288C
Source: Gene Ontology annotations
Aspect: biological process
Evidence codes: IBA biological aspect of ancestor; IGI genetic interaction; IMP mutant phenotype

Endonucleolytic cleavage between the 5'-External Transcribed Spacer (5'-ETS) and the 5' end of the SSU-rRNA of a tricistronic rRNA transcript that contains the Small Subunit (SSU) rRNA, the 5.8S rRNA, and the Large Subunit (LSU) rRNA in that order from 5' to 3' along the primary transcript, to produce the mature end of the SSU-rRNA.

Genes annotated directly (37):
- MRD1 (RNA-binding ribosome biosynthesis protein MRD1): involved in, IMP PMID:11884397
- SAS10 (rRNA-processing protein SAS10): involved in, IMP PMID:15489292
- UTP18 (Utp18p): involved in, IMP PMID:15590835
- LOC1 (Loc1p): involved in, IMP PMID:16871394
- UTP7 (Utp7p): involved in, IMP PMID:15489292; IMP PMID:15590835
- RCL1 (rRNA-processing endoribonuclease): involved in, IMP PMID:10790377
- RRP5 (Rrp5p): involved in, IMP PMID:8896463
- FCF2 (Fcf2p): involved in, IMP PMID:16762320
- BMS1 (GTPase BMS1): involved in, IMP PMID:11565749
- PWP2 (snoRNA-binding rRNA-processing protein PWP2): involved in, IMP PMID:15231838; IMP PMID:15489292; IMP PMID:15590835
- NOP58 (RNA-processing protein NOP58): involved in, IMP PMID:10094313
- UTP13 (U3 snoRNA-associated protein UTP13): involved in, IMP PMID:15489292; IBA
- DIP2 (snoRNA-binding rRNA-processing protein DIP2): involved in, IMP PMID:15489292
- UTP20 (Utp20p): involved in, IMP PMID:15590835; IMP PMID:17652137
- UTP10 (snoRNA-binding rRNA-processing protein UTP10): involved in, IMP PMID:17652137
- SNR17A (ncRNA): involved in, IGI with ETS1-2 PMID:7556076; IGI with ETS1-1 PMID:7556076
- PNO1 (Pno1p): involved in, IMP PMID:12736301
- ROK1 (RNA-dependent ATPase ROK1): involved in, IMP PMID:9154839
- SNR17B (ncRNA): involved in, IGI with ETS1-2 PMID:7556076; IGI with ETS1-1 PMID:7556076
- UTP11 (rRNA-processing protein UTP11): involved in, IMP PMID:15489292
- MPP10 (rRNA-processing protein MPP10): involved in, IMP PMID:9315638
- RRP9 (ribosomal RNA-processing protein RRP9): involved in, IMP PMID:11105764
- NOP14 (snoRNA-binding rRNA-processing protein NOP14): involved in, IMP PMID:15489292
- UTP14 (Utp14p): involved in, IMP PMID:15489292
- NOP19 (Nop19p): involved in, IMP PMID:21941128
- EMG1 (18S rRNA pseudouridine methyltransferase): involved in, IMP PMID:15590835
- UTP6 (snoRNA-binding rRNA-processing protein UTP6): involved in, IMP PMID:15489292
- SNR10 (ncRNA): involved in, IMP PMID:3327689
- BUD21 (Bud21p): involved in, IMP PMID:15489292
- FCF1 (rRNA-processing protein FCF1): involved in, IMP PMID:16762320; IMP PMID:16769905; IBA
- NOP9 (RNA-binding RNA processing protein NOP9): involved in, IMP PMID:17956976; IBA
- CDC4 (SCF ubiquitin ligase complex subunit CDC4): involved in, IBA
- ESF2 (RNA-binding ATPase activator ESF2): involved in, IMP PMID:15964808; IBA
- TOM1 (E3 ubiquitin-protein ligase TOM1): involved in, IMP PMID:11238398
- NOC4 (ribosome biosynthesis protein NOC4): involved in, IMP PMID:15590835; IBA
- UTP23 (rRNA-binding ribosome biosynthesis protein UTP23): involved in, IMP PMID:16769905
- DBP8 (ATP-dependent RNA helicase DBP8): involved in, IMP PMID:11222764

Identifier: GO:0000472
Parent terms: is a endonucleolytic cleavage of tricistronic rRNA transcript (SSU-rRNA, 5.8S rRNA, LSU-rRNA); is a rRNA 5'-end processing; part of maturation of SSU-rRNA from tricistronic rRNA transcript (SSU-rRNA, 5.8S rRNA, LSU-rRNA)
